MTSS1
Homo sapiens, miEAA, miRTarBase mature

microRNAs (17):
- hsa-miR-676-5p
- hsa-miR-7-2-3p
- hsa-miR-182-5p
- hsa-miR-33a-3p
- hsa-miR-15b-5p
- hsa-miR-135a-5p
- hsa-miR-96-5p
- hsa-miR-5193
- hsa-miR-7111-3p
- hsa-miR-215-5p
- hsa-miR-192-5p
- hsa-miR-1236-3p
- hsa-miR-4723-3p
- hsa-miR-6515-3p
- hsa-miR-3183
- hsa-miR-6769b-3p
- hsa-miR-7-1-3p
